Disease: nephrogenic diabetes insipidus
Species: Xenopus laevis
Database: Alliance of Genome Resources disease annotations
Description: A diabetes insipidus that is characterized by a complete or partial resistance of the kidneys to vasopressin (ADH).
Identifier: DOID:12387
Synonyms: acquired nephrogenic diabetes insipidus; ADH-Resistant Diabetes Insipidus; Congenital Nephrogenic Diabetes Insipidus; Diabetes Insipidus Renalis; NDI; vasopressin-resistant diabetes insipidus
Parent terms: is a kidney disease; is a diabetes insipidus
Child terms with annotated genes: X-linked nephrogenic diabetes insipidus (3); nephrogenic diabetes insipidus type 2 (2)
Evidence codes: IEA electronic annotation

Associated genes (5):
- aqp2.L (aquaporin 2 L homeolog): implicated via orthology, IEA based on AQP2 (Hsa)
- aqp2.S (aquaporin 2 S homeolog): implicated via orthology, IEA based on AQP2 (Hsa)
- avpr2.L (arginine vasopressin receptor 2 L homeolog): implicated via orthology, IEA based on AVPR2 (Hsa)
- avpr2.S (arginine vasopressin receptor 2 S homeolog): implicated via orthology, IEA based on AVPR2 (Hsa)
- avpr2c.S (arginine vasopressin receptor 2C, S homeolog): implicated via orthology, IEA based on AVPR2 (Hsa)
